glycine N-acyltransferase activity
Xenopus tropicalis, Gene Ontology annotations

Catalysis of the reaction: acyl-CoA + glycine = CoA + N-acylglycine.

Identifier: GO:0047961
Parent terms: is a amino acid acyltransferase activity
Aspect: molecular function
Evidence codes: IEA electronic annotation

Genes annotated directly (1):
- glyatl2 (glycine-N-acyltransferase like 2): enables, IEA
